# SERPINA5

Organism: Homo sapiens
Source: miEAA, NPInter mature

microRNAs (11):
- hsa-miR-103a-2-5p
- hsa-miR-22-3p
- hsa-miR-28-3p
- hsa-miR-3116
- hsa-miR-3139
- hsa-miR-320d
- hsa-miR-558
- hsa-miR-708-3p
- hsa-miR-875-3p
- hsa-miR-99a-3p
- hsa-miR-99b-3p
